Organism: Rattus norvegicus
Source: Gene Ontology annotations
Aspect: biological process
Evidence codes: IDA direct assay; ISO sequence orthology

Genes annotated directly (6):
- Ada (adenosine deaminase): acts upstream of or within, ISO
- Adora1 (adenosine A1 receptor): acts upstream of or within, ISO
- Ptger1 (prostaglandin E receptor 1): involved in, IDA PMID:19708495
- Ptger2 (prostaglandin E receptor 2): involved in, IDA PMID:19708495
- Ptger3 (prostaglandin E receptor 3): involved in, IDA PMID:18254372; IDA PMID:19708495
- Ptger4 (prostaglandin E receptor 4): involved in, IDA PMID:18254372; IDA PMID:19708495

GO term: negative regulation of mucus secretion
Any process that stops, prevents, or reduces the frequency, rate or extent of the regulated release of mucus from a cell or a tissue.
Identifier: GO:0070256
Synonyms: negative regulation of mucus production
Parent terms: is a negative regulation of secretion; is a negative regulation of multicellular organismal process; is a regulation of mucus secretion
Regulates: negatively regulates mucus secretion
